# Intestinal stem cell, Intestine

Organism: Mus musculus
Source: CellMarker 2.0
Tissue: Intestine
Condition: normal

Marker genes (15):
- Ascl2 (achaete-scute family bHLH transcription factor 2): experiment (PMID 34732579)
- Bmi1 (Bmi1 proto-oncogene, polycomb ring finger): experiment (PMID 34732579); review (PMID 20599211)
- Bmpr1a (bone morphogenetic protein receptor, type 1A): review (PMID 20599211)
- Cd44 (CD44 antigen): experiment (PMID 31097693)
- Dclk1 (doublecortin-like kinase 1): review (PMID 18638070, 20599211)
- Epha1 (Eph receptor A1): reported as Eph; review (PMID 20599211)
- Ephb2 (Eph receptor B2): experiment (PMID 32693086)
- Hesx1 (homeobox gene expressed in ES cells): experiment (PMID 32693086)
- Hopx (HOP homeobox): experiment (PMID 34732579)
- Lgr5 (leucine rich repeat containing G protein coupled receptor 5): experiment (PMID 31097693)
- Musashi-1: experiment (PMID 12558601); review (PMID 18638070, 20599211)
- Olfm4 (olfactomedin 4): experiment (PMID 32693086)
- Side population: review (PMID 18638070)
- Slc12a2 (solute carrier family 12, member 2): experiment (PMID 34732579)
- Smoc2 (SPARC related modular calcium binding 2): experiment (PMID 32693086)

Cell Ontology: CL:0000034
Papers: Identification of a putative intestinal stem cell and early lineage marker; musashi-1. Differentiation; research in biological diversity 2003 (PMID 12558601) | Small intestinal stem cell markers. Journal of anatomy 2008 (PMID 18638070) | Patterns of Wnt pathway activity in the mouse incisor indicate absence of Wnt/beta-catenin signaling in the epithelial stem cells. Developmental dynamics : an official publication of the American Association of 2009 (PMID 19806668) | Intestinal stem cells and their roles during mucosal injury and repair. The Journal of surgical research 2010 (PMID 20599211) | MEK inhibitors activate Wnt signalling and induce stem cell plasticity in colorectal cancer. Nature communications 2019 (PMID 31097693) | Cell-by-Cell Deconstruction of Stem Cell Niches. Cell stem cell 2020 (PMID 32619515) | Mesenchymal Niche-Derived Neuregulin-1 Drives Intestinal Stem Cell Proliferation and Regeneration of Damaged Epithelium. Cell stem cell 2020 (PMID 32693086) | Single-cell sequencing of rotavirus-infected intestinal epithelium reveals cell-type specific epithelial repair and tuft cell infection. Proceedings of the National Academy of Sciences of the United States of America 2021 (PMID 34732579)
